Organism: Homo sapiens
Source: miEAA, miRTarBase mature

microRNAs (6):
- hsa-miR-4786-3p
- hsa-miR-6079
- hsa-miR-671-5p
- hsa-miR-6828-5p
- hsa-miR-6858-3p
- hsa-miR-7160-3p

microRNA set: CYP46A1
